BL172 (MDM2)
Homo sapiens, Harmonizome dataset NURSA Protein Complexes

Set type: protein complex
Association: protein-protein complex associations by identification of protein in complex recovered using IP-MS
Measurement: protein complex by immuno-precipitation followed by mass spectrometry

Genes (62):
- ACACA (acetyl-CoA carboxylase alpha)
- ACTB (actin beta)
- ACTC1 (actin alpha cardiac muscle 1)
- C4B (complement C4B (Chido/Rodgers blood group))
- CANX (calnexin)
- CSTA (cystatin A)
- DBT (dihydrolipoamide branched chain transacylase E2)
- DCD (dermcidin)
- DDI2 (DDI proteasomal shuttling factor 2)
- DHRS2 (dehydrogenase/reductase 2)
- DHX15 (DEAH-box helicase 15)
- DLAT (dihydrolipoamide S-acetyltransferase)
- DLD (dihydrolipoamide dehydrogenase)
- DLST (dihydrolipoamide S-succinyltransferase)
- DNAJC9 (DnaJ heat shock protein family (Hsp40) member C9)
- DSG1 (desmoglein 1)
- FASN (fatty acid synthase)
- FLII (FLII actin remodeling protein)
- FLNA (filamin A)
- FN1 (fibronectin 1)
- FNBP1L (formin binding protein 1 like)
- H2AC8 (H2A clustered histone 8)
- H2BC10 (H2B clustered histone 10)
- H4C16 (H4 histone 16)
- HRNR (hornerin)
- HSD17B4 (hydroxysteroid 17-beta dehydrogenase 4)
- HSP90AB1 (heat shock protein 90 alpha family class B member 1)
- HSP90B1 (heat shock protein 90 beta family member 1)
- HSPA1B (heat shock protein family A (Hsp70) member 1B)
- HSPA5 (heat shock protein family A (Hsp70) member 5)
- HSPA8 (heat shock protein family A (Hsp70) member 8)
- HSPA9 (heat shock protein family A (Hsp70) member 9)
- HSPD1 (heat shock protein family D (Hsp60) member 1)
- KGD4 (alpha-ketoglutarate dehydrogenase subunit 4)
- LRPPRC (leucine rich pentatricopeptide repeat containing)
- LRRFIP1 (LRR binding FLII interacting protein 1)
- MAVS (mitochondrial antiviral signaling protein)
- MYH14 (myosin heavy chain 14)
- NASP (nuclear autoantigenic sperm protein)
- NUMA1 (nuclear mitotic apparatus protein 1)
- OGDH (oxoglutarate dehydrogenase)
- OGDHL (oxoglutarate dehydrogenase L)
- PCMT1 (protein-L-isoaspartate (D-aspartate) O-methyltransferase)
- PDHA1 (pyruvate dehydrogenase E1 subunit alpha 1)
- PDHB (pyruvate dehydrogenase E1 subunit beta)
- PDHX (pyruvate dehydrogenase complex component X)
- PEX13 (peroxisomal biogenesis factor 13)
- PHB2 (prohibitin 2)
- POLQ (DNA polymerase theta)
- PPIB (peptidylprolyl isomerase B)
- RPS27A (ribosomal protein S27a)
- S100A9 (S100 calcium binding protein A9)
- SF3A3 (splicing factor 3a subunit 3)
- SF3B1 (splicing factor 3b subunit 1)
- SF3B2 (splicing factor 3b subunit 2)
- SF3B3 (splicing factor 3b subunit 3)
- SF3B4 (splicing factor 3b subunit 4)
- TMOD3 (tropomodulin 3)
- TUBA3E (tubulin alpha 3e)
- U2SURP (U2 snRNP associated SURP domain containing)
- UGGT2 (UDP-glucose glycoprotein glucosyltransferase 2)
- WRNIP1 (WRN helicase interacting protein 1)
